ZNF519 (zinc finger protein 519)
Homo sapiens, ChEA3 tissue library, lung

Content: genes co-expressed with the factor in samples of this tissue

Co-expressed genes (300):
HTN1, PCDHA4, UNC80, AL023806.1, GADL1, CCDC125, TMEM182, KCNB1, EYS, MYLK3, L2HGDH, RDH16, ZSCAN30, ZNF471, PGM5P2, ASB3, ZC3H11D, RP11-10O17.1, CCDC122, ACOT11, MTRFR, LDHAL6CP, RP11-153M7.3, RP11-308D16.2, TMEM212,
DPY19L2P2, ZNF670-ZNF695, FAM228B, TBC1D32, CFAP69, POTEC, LRRTM4, REXO1L1P, MGAT4C, ADAMTSL3, CYB5R4, CYB5R5, SULT1B1, CYSLTR1, WTIP, GSG1, MED9, GLIPR1L2, C4BPB, CECR7, HERC2P8, KIAA1328, GNRHR2, HERC2P5, CCDC169,
RP1-76C18.1, RP11-536C10.3, ERVW-1, C4orf36, SRD5A1, AC008072.1, APOL4, RASEF, KPNA5, MYORG, STK33, MIPOL1, ACSM2A, TBC1D8B, XKR9, CLN5, INO80C, FGF13, EPPIN, ALG11, PARP15, EFCAB3, OR4A14P, BLOC1S6, C15orf40,
TMEM45A, ORC4, IGFL4, PACRGL, OPHN1, UTS2B, AP002962.1, FSIP2, ATP10B, RPS6KA5, RGMA, CRYBB2P1, ABCC9, MAB21L3, FAM241A, CYP46A1, SHC4, GYG2P1, RP11-307A17.2, FAM47E, BBS5, CES3, RP11-192H23.4, TCTN1, MCF2L2,
HTRA4, KLHL33, NXNL2, ZNF493, INTU, ZNF562, LINC02898, RP11-402K9.1, SPTLC3, METTL21A, SPINK9, FAM221A, STK3, CT476828.20, SLC22A25, SLC35E3, ATP9B, CYP3A5, WDPCP, CFAP54, UGT8, ODF2L, CAPS2, RP11-74M13.4, SLCO1A2,
CCDC30, RP11-526A4.1, ZNF445, MROH7, FRK, CT476828.21, CT476828.5, FBXO15, ANKRD20A3P, FTO, ZNF37BP, RP11-47I22.4, DUX4L19, B4GALNT2, ZNF788P, SPP2, SLC38A9, NEDD4, NEGR1, LCLAT1, RP5-1000K24.2, NIBAN3, ABCA9, RP1L1, REDIC1,
FOXD4L5, EFCAB6, HTN3, DYNAP, NOPCHAP1, TCAF2, DUX4L26, GTF2IP13, USP33, PPIP5K2, SCART1, HELB, C2CD3, RP11-432M8.5, TEX9, ANKRD20A8P, ZKSCAN3, CCDC90B, SKINT1L, SCD5, RP11-749H20.3, ROCK1P1, CHP2, PATE4, GOLGA8F,
SHISA9, ASPA, TECRL, USP17L11, RPAP2, TBC1D29P, COL28A1, PCSK5, AC009299.4, MORC4, RP11-9J18.1, CCDC144A, TTC7B, ADH4, CACNB4, STARD8, ADAM32, ZNF793, HLA-L, SPATA6L, TOGARAM2, PEAK1, AKR1B15, AC008565.1, SERPINA10,
KIR3DX1, TPH2, MTO1, PGBD2, RP5-1063M23.3, CFAP92, ASTN2, ABHD12B, CA5A, ZNF705G, NME7, ACSM2B, TTC34, HHLA1, DDHD1, FERRY3, ZNF780A, CDC27P1, ATXN3, GALR1, DNTTIP2, TCP10L3, AC073333.1, LRTM3, EPB41L4A,
UGGT2, ZNF480, OPRM1, KIAA2012, ANKLE1, FAM135B, CTD-2554C21.2, RPL3L, SLC9A4, AC008132.13, USH2A, DELEC1, PDE6A, RGSL1, CDH8, XKR4, DNM1P51, NFX1, SLC14A2, HERC2P4, FAM90A24, USP6, ZNF429, PKD1L2, DNAH8,
SLC27A5, ZNF506, OR11A1, KCNE4, RILPL2, RAD51D, CDC27P3, FAM153B, PUS7L, GRAMD4P7, CCDC148, KCNV1, KATNAL2, SLC22A8, TRIM73, DUX4L25, AL136097.1, GABRG3, PDE12, TSSC2, OR7E94P, GRIN2B, SLC2A5, ANKRD30BP2, GOLGA6A,
SHPRH, ABCC12, KLF8, NAV3, ZNF667, FAM120C, MTCO1P1, REV3L, SULT1C5P, GOLGA8R, RP11-484L7.2, RP11-203I2.2, ZDHHC15, C12orf60, SLC37A2, CHRNA7, CEP43, RP11-726G1.1, SLC22A20P, FGGY, GSTM2, KIF6, SPC25, RILPL1, NANOG
